junctional epidermolysis bullosa with pyloric atresia
Danio rerio, Alliance of Genome Resources disease annotations

A junctional epidermolysis bullosa characterized by generalized blistering at birth with congenital atresia of the pylorus and rarely of other portions of the gastrointestinal tract and that has material basis in mutations in the ITGB4 or ITGA6 genes.

Identifier: DOID:0060733
Synonyms: aplasia cutis congenita with gastrointestinal atresia; Carmi syndrome; EB-PA; EB-PA-ACC; epidermolysis bullosa junctionalis with pyloric atresia; epidermolysis bullosa with pyloric atresia
Parent terms: is a autosomal recessive disease; is a ectodermal dysplasia; is a junctional epidermolysis bullosa
Evidence codes: IEA electronic annotation

Associated genes (4):
- itga6a (integrin subunit alpha 6a): implicated via orthology, IEA based on ITGA6 (Hsa)
- itga6b (integrin subunit alpha 6b): implicated via orthology, IEA based on ITGA6 (Hsa)
- itga6l (integrin, alpha 6, like): implicated via orthology, IEA based on ITGA6 (Hsa)
- itgb4 (integrin subunit beta 4): implicated via orthology, IEA based on ITGB4 (Hsa), Itgb4 (Mmu)
